desmosterolosis
Xenopus tropicalis, Alliance of Genome Resources disease annotations

A lipid metabolism disorder characterized by multiple congenital anomalies, developmental delay, intellectual disability, and elevated levels of the cholesterol precursor desmosterol that has material basis in homozygous or compound heterozygous mutation in the DHCR24 gene on chromosome 1p32.

Identifier: DOID:0070654
Synonyms: DHCR24-related condition
Parent terms: is a autosomal recessive disease; is a syndromic intellectual disability; is a lipid metabolism disorder; is a Multiple Abnormalities
Evidence codes: IEA electronic annotation

Associated genes (1):
- dhcr24 (24-dehydrocholesterol reductase): implicated via orthology, IEA based on DHCR24 (Hsa), Dhcr24 (Mmu)
